Organism: Homo sapiens
Source: miEAA, NPInter mature

microRNAs (55):
- hsa-miR-888-3p
- hsa-miR-548d-3p
- hsa-miR-4268
- hsa-miR-1825
- hsa-miR-27a-3p
- hsa-miR-646
- hsa-miR-224-3p
- hsa-miR-616-3p
- hsa-miR-548h-5p
- hsa-miR-559
- hsa-miR-206
- hsa-miR-338-3p
- hsa-miR-1179
- hsa-miR-4279
- hsa-miR-770-5p
- hsa-miR-2278
- hsa-miR-586
- hsa-miR-3157-5p
- hsa-miR-137-3p
- hsa-miR-1255a
- hsa-miR-130b-3p
- hsa-miR-1-3p
- hsa-miR-135b-3p
- hsa-miR-192-3p
- hsa-miR-4274
- hsa-miR-624-3p
- hsa-miR-4266
- hsa-miR-3179
- hsa-miR-548a-5p
- hsa-miR-548w
- hsa-miR-548i
- hsa-miR-3120-3p
- hsa-miR-3202
- hsa-miR-654-3p
- hsa-miR-34c-3p
- hsa-miR-520h
- hsa-miR-33a-3p
- hsa-miR-3183
- hsa-miR-124-3p
- hsa-miR-373-3p
- hsa-miR-1255b-5p
- hsa-miR-548j-5p
- hsa-miR-520g-3p
- hsa-miR-215-5p
- hsa-miR-631
- hsa-miR-548c-3p
- hsa-miR-548b-3p
- hsa-miR-135a-5p
- hsa-miR-3190-5p
- hsa-miR-509-3p
- hsa-miR-1256
- hsa-miR-613
- hsa-miR-492
- hsa-miR-548n
- hsa-miR-33b-3p

microRNA set: PTPN1
